# spondyloepiphyseal dysplasia tarda, X-linked

Organism: Homo sapiens
Source: GenCC gene-disease validity submissions

Genes (1):
- TRAPPC2 (trafficking protein particle complex subunit 2): strong (x-linked, Labcorp Genetics (formerly Invitae)) PMID:10431248 PMID:11326333; definitive (x-linked, G2P); strong (x-linked, PanelApp Australia) PMID:10431248 PMID:14755465

Identifier: MONDO:0010737
